meiotic spindle organization (GO:0000212)
Mus musculus, miEAA, GO Annotations indirect mature

microRNAs (9):
- mmu-miR-124-5p
- mmu-miR-5126
- mmu-miR-30e-5p
- mmu-miR-124-3p
- mmu-miR-19b-3p
- mmu-miR-181a-5p
- mmu-miR-466q
- mmu-miR-136-5p
- mmu-miR-541-5p
